GO Molecular Function 2026
Organism: Homo sapiens
Source: Enrichr
Each entry lists genes annotated to a Gene Ontology molecular function.

ARIH1, HERC5, UBE2E1, UBE2E2, UBE2L6 (ISG15 Transferase Activity (GO:0042296))
ALOX5AP, GPR31, OXER1, PPARG, S100A8, S100A9, STX3, TMEM175 (Icosanoid Binding (GO:0050542))
FCGR1A, FCGR2A, FCGR2B, FCGR2C, FCGR3A, FCGR3B (IgG Receptor Activity (GO:0019770))
ALKBH8, TRMT2A, TRMT2B, TRMT44, TRMT9B (TRNA (Uridine) Methyltransferase Activity (GO:0016300))
SIRT1, SIRT2, SIRT3, SIRT4, SIRT5, SIRT6, SIRT7 (NAD-dependent Protein Lysine Deacetylase Activity (GO:0034979))
FGF10, FGF17, FGF18, FGF7, FGF8 (Type 2 Fibroblast Growth Factor Receptor Binding (GO:0005111))
IP6K1, IP6K2, IP6K3, ITPKA, ITPKB, ITPKC, PPIP5K1, PPIP5K2 (Inositol Hexakisphosphate Kinase Activity (GO:0000828))
IMPA1, INPP5J, INPP5K, MINPP1, OCRL (Inositol Phosphate Phosphatase Activity (GO:0052745))
METTL15, NOP2, NSUN4, NSUN5, NSUN6 (RRNA (Cytosine) Methyltransferase Activity (GO:0016434))
IP6K1, IP6K2, IP6K3, PPIP5K1, PPIP5K2 (Inositol-1,3,4,5,6-pentakisphosphate Kinase Activity (GO:0000827))
INPP5A, INPP5B, INPP5J, OCRL, SYNJ1, SYNJ2 (Inositol-1,4,5-trisphosphate 5-Phosphatase Activity (GO:0052658))
IGFBP1, IGFBP2, IGFBP3, IGFBP4, IGFBP5, IGFBP6, INSR (Insulin-like Growth Factor II Binding (GO:0031995))
EMILIN1, ITGA9, ITGB1, MADCAM1, SVEP1 (Integrin Binding Involved in Cell-Matrix Adhesion (GO:0098640))
ARRB2, CAV2, DLG4, GNAS, VPS35 (D1 Dopamine Receptor Binding (GO:0031748))
IL12A, IL12B, IL12RB1, IL23R, JAK2 (Interleukin-12 Receptor Binding (GO:0005143))
ADAM17, CNTF, ERAP1, IL6, IL6R, IL6ST, PYCARD (Interleukin-6 Receptor Binding (GO:0005138))
AQP1, CNGA1, CNGA2, CNGA3, CNGA4, CNGB1, CNGB3 (Intracellularly cGMP-activated Cation Channel Activity (GO:0005223))
DDT, DDTL, FAHD1, FAHD2A, FAHD2B, MIF (Intramolecular Oxidoreductase Activity, Interconverting Keto- and Enol-Groups (GO:0016862))
SLC35A3, SLC35B4, SLC35D1, SLC35D2, SLC35D4 (UDP-N-acetylglucosamine Transmembrane Transporter Activity (GO:0005462))
SFXN1, SFXN3, SLC1A4, SLC38A2, SLC38A5, SLC7A10 (L-serine Transmembrane Transporter Activity (GO:0015194))
GPNMB, HPSE, SDCBP, SEMA5A, TNC (Syndecan Binding (GO:0045545))
AKAP5, ATP2B4, MYOZ2, NFATC1, PPP3CB, SLC9A1, SOD1 (Protein Phosphatase 2B Binding (GO:0030346))
CHST1, CHST5, CHST6, GAL3ST3, GAL3ST4 (Proteoglycan Sulfotransferase Activity (GO:0050698))
COQ5, NOP2, NSUN4, NSUN5, NSUN6, TRMT2A, TRMT2B (C-methyltransferase Activity (GO:0008169))
CP, FTH1, FTMT, FXN, HEPH, HEPHL1 (Oxidoreductase Activity, Acting on Metal Ions, Oxygen as Acceptor (GO:0016724))
GRIK1, GRIK2, GRIK3, GRIK4, GRIK5 (Kainate Selective Glutamate Receptor Activity (GO:0015277))
AKR1C1, AKR1C2, AKR1C3, AKR1C4, AKR1D1 (Ketosteroid Monooxygenase Activity (GO:0047086))
ABCC1, ABCC4, ABCC5, GJA1, SLC13A3, SLC25A39, SLC25A40 (Glutathione Transmembrane Transporter Activity (GO:0034634))
LDHA, LDHAL6A, LDHAL6B, LDHB, LDHC (L-2-hydroxycarboxylate Dehydrogenase (NAD+) Activity (GO:0102443))
CLIC3, DNAJC10, IFI30, MSRA, TXN2, TXNDC12 (Oxidoreductase Activity, Acting on a Sulfur Group of Donors, Disulfide as Acceptor (GO:0016671))
AGXT, AGXT2, GPT, GPT2, MGAT4A (L-alanine:oxo-acid Transaminase Activity (GO:0047635))
SLC1A5, SLC38A1, SLC38A2, SLC38A3, SLC38A5, SLC38A6, SLC38A7, SLC38A9 (L-glutamine Transmembrane Transporter Activity (GO:0015186))
SLC15A4, SLC38A3, SLC38A5, SLC66A1, SLC7A1 (L-histidine Transmembrane Transporter Activity (GO:0005290))
LDHA, LDHAL6A, LDHAL6B, LDHB, LDHC (L-lactate Dehydrogenase (NAD+) Activity (GO:0004459))
LDHA, LDHAL6A, LDHAL6B, LDHB, LDHC (L-lactate Dehydrogenase Activity (GO:0140171))
SLC25A15, SLC25A2, SLC25A29, SLC66A1, SLC7A1, SLC7A2, SLC7A3, SLC7A6 (L-lysine Transmembrane Transporter Activity (GO:0015189))
SLC25A15, SLC25A2, SLC7A1, SLC7A2, SLC7A3 (L-ornithine Transmembrane Transporter Activity (GO:0000064))
SLC1A4, SLC36A1, SLC36A2, SLC36A3, SLC36A4, SLC6A20, SLC6A7 (L-proline Transmembrane Transporter Activity (GO:0015193))
GABRA2, GABRA3, GABRA4, GABRA6, GABRG2, TSPO (Benzodiazepine Receptor Activity (GO:0008503))
BCKDK, PDK1, PDK2, PDK3, PDK4 (Pyruvate Dehydrogenase (Acetyl-Transferring) Kinase Activity (GO:0004740))
